# sleep disorder

Organism: Mus musculus
Source: Rat Genome Database disease ontology annotations
Evidence codes: IAGP association of genotype and phenotype; ISO sequence orthology

A disease of mental health that involves disruption of sleep patterns.

Genes annotated directly (101):
- Abcc9 (ATP-binding cassette, sub-family C member 9): ISO from ClinVar PMID:22608503
- Actb (actin, beta): ISO from ClinVar PMID:12325076
- Actl6a (actin-like 6A): ISO from ClinVar PMID:25741868
- Alg1 (ALG1 chitobiosyldiphosphodolichol beta-mannosyltransferase): ISO from ClinVar PMID:25741868
- Alms1 (ALMS1, centrosome and basal body associated): ISO from ClinVar PMID:17594715
- Ankrd11 (ankyrin repeat domain 11): ISO from ClinVar PMID:25741868
- Asxl3 (ASXL transcriptional regulator 3): ISO from ClinVar PMID:32581362
- Atrx (ATRX, chromatin remodeler): ISO from ClinVar PMID:23352163
- Bcl11b (B cell leukemia/lymphoma 11B): ISO from ClinVar PMID:25741868
- Bhlhe41 (basic helix-loop-helix family, member e41): ISO from CTD
- Braf (B-Raf proto-oncogene, serine/threonine kinase): ISO from ClinVar PMID:17551924
- Cacna1a (calcium channel, voltage-dependent, P/Q type, alpha 1A subunit): ISO from ClinVar PMID:26467025
- Cacna1e (calcium channel, voltage-dependent, R type, alpha 1E subunit): ISO from ClinVar PMID:30343943
- Cacna1i (calcium channel, voltage-dependent, alpha 1I subunit): ISO from ClinVar PMID:25741868
- Camk2a (calcium/calmodulin-dependent protein kinase II alpha): ISO from ClinVar PMID:25741868
- Ccdc88c (coiled-coil domain containing 88C): ISO from ClinVar PMID:25741868
- Cdk13 (cyclin dependent kinase 13): ISO from ClinVar PMID:25741868
- Chrna4 (cholinergic receptor, nicotinic, alpha polypeptide 4): ISO from CTD PMID:16339034
- Chrnb2 (cholinergic receptor nicotinic beta 2 subunit): ISO from CTD PMID:12228730; ISO from ClinVar PMID:28492532
- Clcn4 (chloride channel, voltage-sensitive 4): ISO from ClinVar PMID:25741868
- Clock (clock circadian regulator): IAGP from MouseDO
- Cpap (centrosome assembly and centriole elongation protein): ISO from ClinVar PMID:15793586
- Cplane1 (ciliogenesis and planar polarity effector 1): ISO from ClinVar PMID:25741868
- Cpt2 (carnitine palmitoyltransferase 2): ISO from ClinVar PMID:12673791
- Ctnnb1 (catenin beta 1): ISO from ClinVar PMID:25741868
- Cul4b (cullin 4B): ISO from ClinVar PMID:25741868
- Cyfip2 (cytoplasmic FMR1 interacting protein 2): ISO from ClinVar PMID:21107423
- Deaf1 (DEAF1, transcription factor): ISO from ClinVar PMID:25741868
- Dhx30 (DExH-box helicase 30): ISO from ClinVar PMID:28327206
- Dpagt1 (dolichyl-phosphate N-acetylglucosaminephosphotransferase 1): ISO from ClinVar PMID:22742743
- Dpf2 (double PHD fingers 2): ISO from ClinVar PMID:25741868
- Dync1h1 (dynein cytoplasmic 1 heavy chain 1): ISO from ClinVar PMID:28492532
- Dync2i1 (dynein 2 intermediate chain 1): ISO from ClinVar PMID:25741868
- Dyrk1a (dual-specificity tyrosine phosphorylation regulated kinase 1a): ISO from ClinVar PMID:17576681
- Eif2b5 (eukaryotic translation initiation factor 2B, subunit 5 epsilon): ISO from ClinVar PMID:12707859
- Foxg1 (forkhead box G1): ISO from ClinVar PMID:19578037
- Foxp1 (forkhead box P1): ISO from ClinVar PMID:25741868
- Fus (fused in sarcoma): ISO from ClinVar PMID:19251627
- Gabrb3 (GABRB3, gamma-aminobutyric acid type A receptor subunit beta 3): ISO from ClinVar PMID:23934111
- Gck (glucokinase): ISO from ClinVar PMID:19790256
- Gfap (glial fibrillary acidic protein): ISO from ClinVar PMID:11138011
- Ghrh (growth hormone releasing hormone): ISO PMID:16859658
- Ghrhr (growth hormone releasing hormone receptor): ISO PMID:12161265
- Gls (glutaminase): ISO from ClinVar PMID:25741868
- Gnb2 (guanine nucleotide binding protein (G protein), beta 2): ISO from ClinVar PMID:25741868
- Grin2b (glutamate receptor, ionotropic, NMDA2B (epsilon 2)): ISO from ClinVar PMID:25741868
- Grin2d (glutamate receptor, ionotropic, NMDA2D (epsilon 4)): ISO from ClinVar PMID:25741868
- Htr7 (5-hydroxytryptamine (serotonin) receptor 7): ISO from CTD PMID:21859099
- Il1b (interleukin 1 beta): ISO from CTD PMID:17520785
- Kcna3 (potassium voltage-gated channel, shaker-related subfamily, member 3): ISO from ClinVar PMID:25741868
- Kcnma1 (potassium large conductance calcium-activated channel, subfamily M, alpha member 1): ISO from ClinVar PMID:25741868
- Kdm5c (lysine demethylase 5C): ISO from ClinVar PMID:25741868
- Kif4 (kinesin family member 4): ISO from ClinVar PMID:25741868
- Lmbrd2 (LMBR1 domain containing 2): ISO from ClinVar PMID:25741868
- Mast3 (microtubule associated serine/threonine kinase 3): ISO from ClinVar PMID:25741868
- Mbd5 (methyl-CpG binding domain protein 5): ISO from ClinVar PMID:25741868
- Mecp2 (methyl CpG binding protein 2): ISO from ClinVar PMID:11007980
- Med12 (mediator complex subunit 12): ISO from ClinVar PMID:25741868
- Med13l (mediator complex subunit 13-like): ISO from ClinVar PMID:25741868
- Mks1 (MKS transition zone complex subunit 1): ISO from ClinVar PMID:16415886
- Mpo (myeloperoxidase): ISO from ClinVar PMID:15108282
- Mtfmt (mitochondrial methionyl-tRNA formyltransferase): ISO from ClinVar PMID:21907147
- Myt1l (myelin transcription factor 1-like): ISO from ClinVar PMID:25741868
- Naa10 (N(alpha)-acetyltransferase 10, NatA catalytic subunit): ISO from ClinVar PMID:25741868
- Naglu (alpha-N-acetylglucosaminidase (Sanfilippo disease IIIB)): ISO from ClinVar PMID:16151907
- Nalcn (sodium leak channel, non-selective): ISO from ClinVar PMID:25683120
- Nexmif (neurite extension and migration factor): ISO from ClinVar PMID:25741868
- Pah (phenylalanine hydroxylase): ISO from ClinVar PMID:10479481
- Pign (phosphatidylinositol glycan anchor biosynthesis, class N): ISO from ClinVar PMID:24253414
- Pigq (phosphatidylinositol glycan anchor biosynthesis, class Q): ISO from ClinVar PMID:16199547
- Pik3ca (phosphatidylinositol-4,5-bisphosphate 3-kinase catalytic subunit alpha): ISO from ClinVar PMID:15930273
- Pla2g6 (phospholipase A2, group VI): ISO from ClinVar PMID:19138334
- Pnpla6 (patatin-like phospholipase domain containing 6): ISO from ClinVar PMID:25741868
- Pole (polymerase (DNA directed), epsilon): ISO from ClinVar PMID:28492532
- Pomc (pro-opiomelanocortin-alpha): ISO from CTD PMID:18464280
- Ppp2r5d (protein phosphatase 2, regulatory subunit B', delta): ISO from ClinVar PMID:25741868
- Ppt1 (palmitoyl-protein thioesterase 1): ISO from ClinVar PMID:10191107
- Rab5c (RAB5C, member RAS oncogene family): ISO from ClinVar PMID:25741868
- Rad21 (RAD21 cohesin complex component): ISO from ClinVar PMID:25741868
- Rai1 (retinoic acid induced 1): ISO from ClinVar PMID:25741868
- Rit1 (Ras-like without CAAX 1): ISO from ClinVar PMID:25741868
- Rnaseh2b (ribonuclease H2, subunit B): ISO from ClinVar PMID:16845400
- Rps6ka3 (ribosomal protein S6 kinase A3): ISO from ClinVar PMID:25741868
- Rtn4ip1 (reticulon 4 interacting protein 1): ISO from ClinVar PMID:28492532
- Samd9l (sterile alpha motif domain containing 9-like): ISO from ClinVar PMID:25741868
- Scn2a (sodium channel, voltage-gated, type II, alpha): ISO from ClinVar PMID:23708187
- Scn3a (sodium channel, voltage-gated, type III, alpha): ISO from ClinVar PMID:25741868
- Scn8a (sodium channel, voltage-gated, type VIII, alpha): ISO from ClinVar PMID:25741868
- Slc6a3 (solute carrier family 6 (neurotransmitter transporter, dopamine), member 3): ISO from CTD PMID:24403155
- Slc9a6 (solute carrier family 9 (sodium/hydrogen exchanger), member 6): ISO from ClinVar PMID:25741868
- Smpd4 (sphingomyelin phosphodiesterase 4): ISO from ClinVar PMID:25741868
- Srgap3 (SLIT-ROBO Rho GTPase activating protein 3): ISO from ClinVar PMID:25741868
- Stxbp1 (syntaxin binding protein 1): ISO from ClinVar PMID:23708187
- Szt2 (SZT2 subunit of KICSTOR complex): ISO from ClinVar PMID:25741868
- Tardbp (TAR DNA binding protein): ISO from ClinVar PMID:18309045
- Trio (triple functional domain (PTPRF interacting)): ISO from ClinVar PMID:25741868
- Tusc3 (tumor suppressor candidate 3): ISO from ClinVar PMID:28492532
- Ugp2 (UDP-glucose pyrophosphorylase 2): ISO from ClinVar PMID:25741868
- Ush2a (usherin): ISO from ClinVar PMID:10729113
- Wac (WW domain containing adaptor with coiled-coil): ISO from ClinVar PMID:25741868
- Wdr45 (WD repeat domain 45): ISO from ClinVar PMID:23176820

Genes annotated directly: ISO from ClinVar (11):
Ctcf, Ctnnd2, Zbtb20, Csnk2a1, Chd7, Adnp, Champ1, Brpf1, Spast, Slc17a5, Abca4

Further genes annotated to more specific terms (282):
Aanat, Abcb1a, Abcb1b, Ace, Adar, Adipoq, Adora1, Adora2a, Adrb1, Aff3, Afg2b, Ago2, Agtpbp1, Alx4, Ank3, Apoe, App, Arhgef9, Arid1a, Arid1b, Armc9, Arv1, Arvcf, Aspm, Asxl2,
Atn1, Atxn3, Bace1, Baz2b, Bche, Bdnf, Bhlhe40, Bicd2, Bmp7, Brsk2, Brwd3, Btbd9, Camk2b, Camk2d, Camta1, Cbs, Ccl2, Ccl5, Cd40lg, Chd2, Chd4, Chd8, Chkb, Chrna2, Chrna3,
Cnp, Col2a1, Col4a1, Col6a1, Cox20, Cp, Cpt1b, Crebbp, Crh, Crp, Cry1, Csnk1d, Cst3, Ctla4, Ctsa, Ctsh, Ctsk, Ctss, Cttn, Cxcl5, Cyba, Cyp27a1, Cysltr1, Cysltr2, Ddc,
Ddx3x, Dennd5b, Dlat, Dnmt1, Drd1, Drd3, Dscam, Edn1, Edn3, Ednra, Eef2, Ehmt1, Eif2s3x, Eif3g, Eif5a, Eln, F11, Fgfr3, Flvcr1, Gabrr3, Gata4, Gc, Gch1, Gdnf, Ghrl,
Ghsr, Gjb4, Gli2, Gnas, Gnptab, Grin2a, Gsr, Gtf2i, H2-Aa, H2-Ab1, H2-Eb1, Hbb-b1, Hcrt, Hcrtr2, Hecw2, Hgsnat, Hmox1, Hnf1a, Hnmt, Hp, Htr2a, Htr2c, Icam1, Ids, Il10,
Il18, Il1rl1, Il33, Il6, Il6ra, Ino80, Ins2, Itpr1, Jph3, Kat5, Kcna1, Kcnq3, Kdm5b, Kif5b, Kif7, Kmt2a, Kmt2c, Las1l, Lbx1, Ldlr, Lep, Lepr, Lgi1, Lins1, Lmx1b,
Ltc4s, Magel2, Map2k4, Map4, Mapt, Megf10, Meis1, Mettl23, Mical1, Mir146, Mir223, Mmp9, Mog, mt-Nd5, Mtor, Muc1, Myo1h, Myorg, Nampt, Nav3, Nefl, Nf1, Nfil3, Ngb, Ngf,
Nos2, Nos3, Notch2, Npc1, Npsr1, Npy, Nr3c1, Nrg1, Nrgn, Nrp2, Nsd1, Ntrk1, Nubpl, Pdgfb, Penk, Per2, Per3, Phip, Phox2b, Pla2g7, Plxnd1, Poc1a, Polr3a, Ppargc1a, Ppp2r5c,
Prnp, Prr12, Psat1, Ptch1, Ptgs1, Ptgs2, Ptprd, Ptx3, Puf60, Pura, Qars1, Qrich1, Rela, Reln, Ret, Rft1, Rhobtb2, Rorc, Rusc2, S100b, Satb2, Sbds, Scn10a, Scn5a, Sdhd,
Selenon, Serpine1, Sftpb, Shank3, Slc11a2, Slc12a2, Slc25a42, Slc2a10, Slc30a9, Slc35a2, Slc6a4, Slc9a3, Smc1a, Socs2, Spop, Sptlc1, Srcap, Stat1, Stx1b, Surf1, Tac1, Tacr1, Tbcd, Tbp, Tbx1,
Tgfb2, Timeless, Tlx3, Tmem208, Tnf, Tnfrsf1a, Tph2, Tra2b, Trappc4, Trf, Trh, Trrap, Tsc2, Ttn, Tubb2a, Tubb4a, Unc80, Utp20, Vars2, Vcp, Vdr, Vps13d, Wdr20, Wdr26, Wdr44,
Wnk3, Ypel3, Zbtb18, Zbtb47, Zfp292, Zfx, Zswim6

Identifier: DOID:535
Synonyms: long sleeper syndrome; non-organic sleep disorder; sleep disorders; Sleep Related Neurogenic Tachypnea; Sleep Wake Disorder; sleep wake disorders
Parent terms: is a disease of mental health; is a Neurologic Manifestations
Child terms with annotated genes: advanced sleep phase syndrome (9); familial temporal lobe epilepsy 1 (4); bruxism (17); NEURODEVELOPMENTAL DISORDER WITH DYSMORPHIC FACIES, SLEEP DISTURBANCE, AND BRAIN ABNORMALITIES (1); Dyssomnias (296); Parasomnias (25); Short Sleep (3)
